GO term: cellular response to fructose stimulus
Species: Homo sapiens
Database: Gene Ontology annotations
Description: Any process that results in a change in state or activity of a cell (in terms of movement, secretion, enzyme production, gene expression, etc.) as a result of a fructose stimulus.
Identifier: GO:0071332
Parent terms: is a response to fructose; is a cellular response to hexose stimulus
Aspect: biological process
Evidence codes: IEA electronic annotation; ISS sequence or structural similarity

Genes annotated directly (4):
- PPARA (peroxisome proliferator activated receptor alpha): involved in, IEA
- SLC26A6 (solute carrier family 26 member 6): involved in, ISS
- SLC2A5 (solute carrier family 2 member 5): involved in, ISS; IEA
- XBP1 (X-box binding protein 1): involved in, ISS
